Organism: Homo sapiens
Source: miEAA, miRTarBase mature

microRNAs (48):
hsa-miR-3132, hsa-miR-30d-5p, hsa-miR-6771-3p, hsa-miR-6512-5p, hsa-miR-3159, hsa-miR-508-3p, hsa-miR-653-5p, hsa-miR-26b-3p, hsa-miR-2116-5p, hsa-miR-635, hsa-miR-1266-3p, hsa-miR-8067, hsa-miR-30a-5p, hsa-miR-190a-5p, hsa-miR-5684, hsa-miR-640, hsa-miR-188-5p, hsa-miR-6866-3p, hsa-miR-3151-3p, hsa-miR-1265, hsa-miR-197-5p, hsa-miR-1229-5p, hsa-miR-8076, hsa-miR-517-5p, hsa-miR-550b-3p,
hsa-miR-5688, hsa-miR-30b-5p, hsa-miR-495-3p, hsa-miR-30e-5p, hsa-miR-652-5p, hsa-miR-7-1-3p, hsa-miR-2392, hsa-miR-5186, hsa-miR-1225-5p, hsa-miR-22-5p, hsa-miR-6508-5p, hsa-miR-30c-5p, hsa-miR-219b-5p, hsa-miR-10a-5p, hsa-miR-7-2-3p, hsa-miR-4677-5p, hsa-miR-6774-5p, hsa-miR-6755-5p, hsa-miR-6732-3p, hsa-miR-190b-5p, hsa-miR-6841-5p, hsa-miR-10b-5p, hsa-miR-651-5p

microRNA set: MTRNR2L10
